Organism: Homo sapiens
Source: miEAA, GO Annotations mature

microRNAs (1):
- hsa-miR-138-5p

microRNA set: plasma membrane raft assembly (GO:0044854)
